Gene list: hsa-miR-337-5p
Species: Homo sapiens
Database: Harmonizome dataset TargetScan Predicted Conserved microRNA Targets
Link: http://www.targetscan.org/cgi-bin/targetscan/vert_70/targetscan.cgi?mirg=hsa-miR-337-5p
Set type: microRNA
Association: target gene-microRNA associations predicted using conserved miRNA seed sequences
Measurement: association by computational motif search

Genes (13):
NFATC2IP, WNK1, RAP2B, RBM20, ZMYND11, FAM120A, POU3F1, MAPK1, RAB35, NDST1, XPNPEP2, PHF21A, TUSC2
